Amyotrophic Lateral Sclerosis, Familial
Homo sapiens, DisGeNET, all sources

UMLS: C4551993
Class: Disease or Syndrome

Score 0.3 or more (48):
- SOD1 (superoxide dismutase 1)
- CNTF (ciliary neurotrophic factor)
- CASP1 (caspase 1)
- HSF1 (heat shock transcription factor 1)
- NEFH (neurofilament heavy chain)
- XIAP (X-linked inhibitor of apoptosis)
- BCL2L1 (BCL2 like 1)
- BSG (basigin (Ok blood group))
- CALB2 (calbindin 2)
- CD7 (CD7 molecule)
- CD68 (CD68 molecule)
- CLU (clusterin)
- CREBBP (CREB binding lysine acetyltransferase)
- CST3 (cystatin C)
- CTSD (cathepsin D)
- DCTN1 (dynactin subunit 1)
- FGF6 (fibroblast growth factor 6)
- FMO1 (flavin containing dimethylaniline monoxygenase 1)
- FOS (Fos proto-oncogene, AP-1 transcription factor subunit)
- GABRA1 (gamma-aminobutyric acid type A receptor subunit alpha1)
- GBX2 (gastrulation brain homeobox 2)
- GDI1 (GDP dissociation inhibitor 1)
- GFAP (glial fibrillary acidic protein)
- GRIA3 (glutamate ionotropic receptor AMPA type subunit 3)
- JAK3 (Janus kinase 3)
- JUND (JunD proto-oncogene, AP-1 transcription factor subunit)
- KIF3C (kinesin family member 3C)
- LDLR (low density lipoprotein receptor)
- PDGFA (platelet derived growth factor subunit A)
- PENK (proenkephalin)
- PON1 (paraoxonase 1)
- PRPH (peripherin)
- RXRA (retinoid X receptor alpha)
- SELPLG (selectin P ligand)
- SHC1 (SHC adaptor protein 1)
- SNAI1 (snail family transcriptional repressor 1)
- TIAM1 (TIAM Rac1 associated GEF 1)
- TLE3 (TLE family member 3, transcriptional corepressor)
- TMSB4X (thymosin beta 4 X-linked)
- TNF (tumor necrosis factor)
- VIM (vimentin)
- WNT7A (Wnt family member 7A)
- INA (internexin neuronal intermediate filament protein alpha)
- SIX2 (SIX homeobox 2)
- LAT (linker for activation of T cells)
- DBX1 (developing brain homeobox 1)
- GSX2 (GS homeobox 2)
- OTOG (otogelin)

Score 0.1 to 0.3 (7):
SERPINA3 FUS IGFALS PFN1 VCP TARDBP C9orf72

Score below 0.1, mostly text-mined (75):
OPTN, MATR3, UBQLN2, BCL2, ALS2, LINC01672, ACTB, APP, CASP3, GRIK1, LGALS1, LIF, MSMB, MST1, SNCA, PRDX2, TAF15, VAPB, CCS, AKT3, TBK1, GLT8D1, TMPRSS13, LMLN, AKT1,
APAF1, CASP4, CAT, CRYAB, CSTB, CYBB, DECR1, GABPA, GART, GDNF, GPX1, HNRNPA1, LAMP1, STMN1, LY6E, MAPT, MICE, ATXN3, NFE2L2, P4HB, PRNP, PTBP1, PTS, SORT1, ATXN1,
ATXN2, SLC6A3, SOD2, SPTBN1, TAF12, TIMP3, TUBA4A, TXN, TXNRD1, XBP1, PRDX6, NUP153, TANK, GNE, SRRM2, CD2AP, RBMS3, PRRX2, PNO1, FAM20C, ARHGEF28, GDPD5, MAK16, CHCHD10, MIR155
